# Taf3

Organism: Mus musculus
Source: miEAA, miRTarBase mature

microRNAs (3):
mmu-miR-5098, mmu-miR-3073a-3p, mmu-miR-323-3p
